Curated gene-disease associations, Comparative Toxicogenomics Database
Organism: Homo sapiens

Dehydration: AVP (PMID 2554359)
Delayed Emergence from Anesthesia: BTBD1 (PMID 16115977); ZFAND6 (PMID 16115977)
Dementia, Vascular: SDHAF1 (PMID 19465911)
Dementia, familial Danish: ITM2B (OMIM 117300)
Dengue: CD209 (PMID 15838506)
Dent Disease: CLCN5 (PMID 10561751, 15719255, 20804101)
Dent Disease 2: OCRL (OMIM 300555)
Dent disease 1: CLCN5 (OMIM 300009)
Dentin dysplasia, type 1: SMOC2 (OMIM 125400)
Dentinogenesis Imperfecta: DSPP (OMIM 125490)
Dentinogenesis imperfecta, shields type 3: DSPP (OMIM 125500)
Denys-Drash Syndrome: WT1 (OMIM 194080)
Deoxyguanosine Kinase Deficiency: DGUOK (PMID 26342080); SAMHD1 (PMID 26342080)
Dermatitis, Atopic, 2: FLG (OMIM 605803)
Dermatopathia pigmentosa reticularis: KRT14 (OMIM 125595)
Desbuquois syndrome: CANT1 (OMIM 251450); XYLT1 (OMIM 615777)
Desmoid Tumors: APC (PMID 11816139); TNF (PMID 19944662)
Desmoid disease, hereditary: APC (OMIM 135290)
Desmosterolosis: DHCR24 (PMID 16410790)
Dextrocardia: ZIC3 (PMID 17127413)
Diabetes Insipidus: AVP (PMID 15169711, 6945054); POMC (PMID 6258694)
Diabetes Insipidus, Neurogenic: AVP (PMID 7057320)
Diabetes Mellitus, Congenital Autoimmune: TNFSF8 (PMID 12930356)
Diabetes Mellitus, Insulin-Dependent, 10: IL2RA (OMIM 601942)
Diabetes Mellitus, Insulin-Dependent, 2: INS (OMIM 125852)
Diabetes Mellitus, Insulin-Dependent, 20: HNF1A (OMIM 612520)
Diabetes Mellitus, Insulin-Dependent, 22: CCR5 (OMIM 612522)
Diabetes Mellitus, Insulin-Dependent, 5: SUMO4 (OMIM 600320)
Diabetes Mellitus, Insulin-Resistant, with Acanthosis Nigricans: INSR (OMIM 610549)
Diabetes Mellitus, Neonatal, with Congenital Hypothyroidism: GLIS3 (OMIM 610199)
Diabetes Mellitus, Noninsulin-Dependent, 1: CAPN10 (OMIM 601283)
Diabetes Mellitus, Permanent Neonatal: GCK (OMIM 606176)
Diabetes Mellitus, Permanent Neonatal, with Cerebellar Agenesis: PTF1A (PMID 15543146, 19650412)
Diabetes Mellitus, Transient Neonatal, 1: HYMAI (OMIM 601410); PLAGL1 (OMIM 601410); ZFP57 (OMIM 601410)
Diabetes Mellitus, Transient Neonatal, 2: ABCC8 (OMIM 610374)
Diabetes Mellitus, Transient Neonatal, 3: KCNJ11 (OMIM 610582)
Diabetic Ketoacidosis: INS (PMID 11430560)
Diamond-Blackfan Anemia 10: RPS26 (OMIM 613309)
Diamond-Blackfan Anemia 4: RPS17 (OMIM 612527)
Diamond-Blackfan Anemia 5: RPL35A (OMIM 612528)
